# bisphosphoglycerate 3-phosphatase activity

Organism: Xenopus tropicalis
Source: Gene Ontology annotations
Aspect: molecular function
Evidence codes: IEA electronic annotation

Catalysis of the reaction: (2R)-2,3-bisphosphoglycerate + H2O = (2R)-2-phosphoglycerate + phosphate.

Genes annotated directly (1):
- minpp1 (multiple inositol-polyphosphate phosphatase 1): enables, IEA

Identifier: GO:0034417
Parent terms: is a phosphatase activity
